Gene list: HT
Species: Homo sapiens
Database: Harmonizome dataset CCLE Cell Line Gene CNV Profiles
Description: disease: diffuse mixed lymphoma; B lymphoblast (Cell Line Ontology, CLO_0004265)
Set type: cell line
Association: gene-cell line associations by copy number variation of gene across cell lines
Measurement: copy number variation by microarray

High copy number (372):
CWH43 AHSA2P NNMT USP34 C11orf71 HTR3A ZBTB16 TSLIG3A RASGRP3 CAPN13 LTBP1 NXPE2 LINC00900 CADM1 RTN4 EML6 SCN9A BACE1 BACE1-AS APOA4 SIK3-IT1 APOA1 APOC3 CEP164 APOA5
TMPRSS13 RNF214 FXYD6 FXYD6-FXYD2 FXYD2 PCSK7 LOC100652768 TAGLN SIDT2 DSCAML1 PAFAH1B2 SIK3 SNORA70B XPO1 MPZL3 SCN2B MPZL2 JAML CD3E CD3D UBE4A CD3G ATP5MG SCN4B TET1
DDX50 CCAR1 SNORD98 DDX21 KIFBP SLC25A16 DNA2 RUFY2 ATOH7 PBLD HNRNPH3 SIRT1 HERC4 DNAJC12 HTR3B TXNL4B DHX38 MYPN VPS26A LCLAT1 TTC27 LINC00486 LOC100271832 ANXA2P3 SRGN
ABCG4 NHERF4 NLRX1 VPS11 DRC12 DPAGT1 HMBS HINFP C2CD2L H2AX HYOU1 SLC37A4 TRAPPC4 MIR3656 RPS25 CBL RPL23AP64 MIR4492 UPK2 CXCR5 BUD13 ZPR1 BCL9L TREH PHLDB1
DDX6 IFT46 ARCN1 SPTBN1 BCO2 PTS SDHD TIMM8B PLET1 TEX12 IL18 HIP1 LOC100131626 TTC36 TMEM25 STOX1 USP28 ZW10 CLDN25 TMPRSS5 CENATAC FOXR1 TMPRSS4 IL10RA CFAP68
FDXACB1 PAX5 KMT2A TFAM UBE2D1 CISD1 DRD2 MIR4301 NCAM1-AS1 ANKK1 TTC12 DLAT NKAPD1 C11orf52 HSPB2-C11orf52 HSPB2 DIXDC1 PIH1D2 CRYAB MED16 UNC5B UNC5B-AS1 PRF1 SLC29A3 SGPL1
PCBD1 SMIM35 SPOCK2 DNAJB12 ANAPC16 CHST3 PSAP VSIR C10orf105 FAM133CP MIR4765 NODAL PALD1 LRRC20 EIF4EBP2 NPFFR1 TACR2 HK1 SUPV3L1 HKDC1 FDX1 NEUROG3 FAM241B CDK1 IPMK
NCAM1 MIR4490 DPYD PHYHIPL FAM13C MIR4676 SMIM21 COL13A1 CDH23 TBATA EXPH5 NPAT POGLUT3 DDIT4 ECD PPP3CB FAM149B1 ASCC1 NUDT13 MSS51 OIT3 MRPS16 PLA2G12B DNAJC9 CFAP70
ANXA7 DNAJC9-AS1 MICU1 POU2AF2 SAR1A TYSND1 AIFM2 PPA1 P4HA1 MACROH2A2 ARHGAP20 ALG9 PPP2R1B MRLN SLC16A9 MIR4491 POU2AF1 LOC100132078 MIR3924 MTRNR2L5 ATM HOATZ MIR34C MIR34B LAYN
BTG4 SIK2 TSPAN15 MCU LRRTM3 HYDIN COLCA1 POU2AF3 RHOBTB1 DDX10 C11orf87 GLUD1P3 ZSWIM8 ZSWIM8-AS1 BMS1P4 SEC24C NDST2 USP54 CHCHD1 POFUT4 SYNPO2L AGAP5 MYOZ1 C11orf65 RDX
ZC3H12C ADO EGR2 JMJD1C-AS1 MIR1296 TMEM26 LINC01553 CCDC6 RTKN2 MIR3682 GPR75 PSME4 CABCOCO1 MIR558 ALKBH8 NAALAD2 CHORDC1 BICC1 COL23A1 GUCY1A2 CAMK2G ARID5B ZWINT MST1L GNG7
REEP3 NRBF2 ZNF365 SLC25A23 ANK3 TSPYL6 TRIM49 LRRC42 RPL23AP32 CRB3 JMJD1C CIMIP6 GOLGA8A RYR3 KANSL1-AS1 PTPRD CTNNA3 KANSL1 DENND1C MIR1233-2 MIR1233-1 COMMD1 MIR4693 NPIPA1 NOX4
ENDOD1 TYR TOP3A ADAMTS14 SRSF8 SERHL2 TRIM64B BCL11B PDGFD FOLH1B TRIM77 UBTFL1 KDM4D KDM4E CWC15 KLF16 AMOTL1 FUT4 C11orf97 PIWIL4 ATP8B3 SESN3 GRM5 REXO1 LOC100288123
MIR1909 SP140L SERHL ANGPTL5 MMP13 TGIF2LY MMP1 MMP10 MMP3 MMP12 WTAPP1 DCUN1D5 DYNC2H1 PCDH15 MMP8 CEP126 TRIM49C GSTM2 MMP27 BCAR1 TMPRSS9 RRP7A BIRC2 BIRC3 TMEM123
ACYP2 ARHGAP42 TEX44 CFAP300 MMP7 MMP20 TRPC6 YAP1 MIR3920 FUT6 HERC2P7 FUT3 FUT5 LRRC37A ARL17B ACAT1 PGR CWF19L2 CUL5 CDYL2 MFAP2 BAIAP2L2

Low copy number (1044):
TSPAN13 THADA ALLC ANKRD53 OR7E91P TEX261 CYP26B1 EMX1 SPR SFXN5 RAB11FIP5 MPHOSPH10 CFAP36 CCT7 PPP4R3B ZNF638 FBXO41 STAMBP SMYD5 C2orf78 LBX2 PCGF1 PAIP2B TLX2 DUSP11
NOTO TPRKB LBX2-AS1 PRADC1 DGUOK NAT8 DCTN1 WBP1 AUP1 MTHFD2 DQX1 MOGS TTC31 LOXL3 TET3 DCTN1-AS1 CCDC142 MRPL53 DOK1 HTRA2 MOB1A MIR217 BOLA3-DT MIR216B MIR216A
PNPT1 INO80B-WBP1 C2orf81 WDR54 INO80B RTKN NAT8B TGFA SNRPG C2orf42 SNRNP27 TIMCC TMEM17 TIA1 LOC644838 ETAA1 C1D GKN2 BMP10 GMCL1 MEIS1-AS3 LGALSL RAB1A SERTAD2 NFU1
LOC100133920 CNRIP1 PNO1 MIR4434 SLC1A4 MIR3126 LOC339807 FBXO48 ALMS1 LOC1720 VAX2 CD207 CLEC4F FIGLA SNORA36C AAK1 CIB4 CIMIP2C HADHB SELENOI FANCL HADHA GAREM2 SLC4A5 ERLEC1
CHAC2 ASB3 RPS27A CLHC1 PRORSD1P DDX18 INSIG2 EN1 TMEM37 DBI C1QL2 CCDC88A TMEM185B TFCP2L1 CYP27C1 MAP3K2 PROC MIR4783 TSN PTPN4 IWS1 LIMS2 GPR17 MYO7B RNU4ATAC
CFAP221 TMEM177 SAP130 POLR2D AMMECR1L SFT2D3 NIFK C2orf76 M1AP SEMA4F DEMA1 LOC339803 SANBR PEX13 CYTIP DPP10-AS1 ADGRF3 PLEK MXD1 ASPRV1 LINC01816 PCBP1-AS1 PCBP1 RAD51AP2 MSGN1
GEN1 ARHGAP15 EGR4 BOLA3 NAGK ACTG2 MDH1 PCYOX1 LOC100132215 ANXA4 OTX1 MIR4778 UGP2 ANTXR1 AFTPH LOC400958 CEP68 PPP3R1 APLF RDH14 CENPA AGBL5 TMEM214 MAPRE3 KCNK3
ACTR2 DRC1 RAB10 KIF3C SLC35F6 BRCA1 GPR75-ASB3 PELI1 EFEMP1 LOC375196 HK2 MIR5000 LOC100499194 ACTR3 MIR4782 SLC35F5 FAM153A ATP6V1B1 MTIF2 CCDC93 LINC01101 ERCC3 LOC389033 EPB41L5 INHBB
UGGT1 HS6ST1 WDR33 PTPN18 IMP4 VMA22 IL1A IL1B CKAP2L SLC5A7 IL37 SLC20A1 FLJ42351 CHCHD5 POLR1B RGPD3 ST6GAL2 MIR4267 ECRG4 SMPD4 RGPD4-DT CCDC74B MED15P9 SOWAHC IL36A
IL36B IL38 MIR4266 SH3RF3-AS1 SEPTIN10 SULT1C2 IL36G MIR4265 CCDC138 SULT1C3 RGPD4 DNAAF10 IL36RN HNRNPLL REL-DT REL PAPOLG PUS10 BCL11A MIR4432 POTEF PLGLA GEMIN6 MORN2 DHX57
ARHGEF33 SULT1C4 GCC2 SRSF7 VRK2 DBIL5P2 LOC388942 LINC02898 MTLN MALL MYCN MYCNOS TMEM178A THUMPD2 CLASP1 NT5C1B NT5C1B-RDH14 FOXD4L1 PAX8 PAX8-AS1 RABL2A LRRTM1 REG1CP REG3A MIR4264
SMC6 LINC00299 LINC01102 RPA4 EHBP1 GFPT1 LINC01114 POU3F3 PANTR1 VPS54 SOS1 MIR663B ANKRD30BL LINC01191 CDKL4 CYS1 KLF11 RAB6C RALB EXOC6B LOC440910 CEBPZ SULT6B1 CEBPZOS FAM168B
PLEKHB2 POTEE CCDC74A GPR148 ARHGEF4 AMER3 RAB6D LINC01120 LINC03124 FEZ2 EIF2AK2 LOC100288911 FAR2P2 TTL ZC3H8 ZC3H6 FHL2 RGPD8 MERTK MRPS9 TUBA3D TMEM87B ANAPC1 UXS1 LOC401010
TSLIG2 GPR45 TGFBRAP1 SULT1C5P BUB1 RANBP2 RNASEH1-DT TRAPPC12 RNASEH1 ADI1 CYP1B1 GRHL1 LINC01106 MIR3679 YY1P2 ASXL2 ACMSD CCNT2 CCNT2-AS1 MAP3K19 GYPC DDX1 LOC100144595 ARL6IP6 LINC01126
ZFP36L2 MTA3 HAAO OXER1 COX7A2L GCFC2 EVA1A MANBAL GHRH NNAT BLCAP MARCO KIF5C MIR3125 KCNF1 PDIA6 ATP6V1C2 LINC00570 SLC66A3 PKDCC MYADML LOC100506274 VSNL1 MIR128-1 LOC100507600
CXCR4 DARS1 MYT1L-AS1 PXDN MAU2 ODC1 SNORA80B PSD4 GKN1 MCEE CYRIA MEIS1 ARHGAP25 ALMS1P1 DYSF OSR1 MIR4757 OTOF LINC00954 TTC32 RHOB MATN3 APOB GDF7 LINC00309
KIR2DL1 SPOPL LDAH MIPEPP3 MIR4261 RRM2 RAB6C-AS1 SCTR PRKD3 GPATCH11 QPCT MIR4784 LOC285000 MZT2A COLEC11 RPS7 DPYSL5 NXPH2 RAB3GAP1 LAPTM4A STAM2 RPRM RIF1 MIR4773-2 MIR4773-1
NMI TNFAIP6 ARL5A RBM43 KYNU STEAP3 MIR4262 NTSR2 LINC01249 EPC2 KCNG3 MMADHC RND3 SRC LOC728819 DYNC2LI1 LOC100506474 TRIB2 REG1B NDUFAF7 MIR4429 CIMIP5 E2F6 MCM6 LCT
WDPCP DPH6-DT LOC645949 ZNG1B GRASLND LINC00487 LOC400940 SOX11 FAM138B SPRED2 KCNS3 IL1RN EHD3 LINC01304 KIDINS220 ID2 CPSF3 ITGB1BP1 IAH1 REG3G VIT CDRT15P3 FBLN7 LIMS1 CDC42EP3
MIR4802 UGDH LIAS LOC344967 LOC401127 PDS5A CHRNA9 MSH3 PTTG2 MIR4801 ABCG5 LPIN1 CALM2 TMEM247 LINC01118 ATP6V1E2 CRIPT RHOQ PIGF MCFD2 LINC01119 LRATD1 RFC1 RPL9 WDR19
TLR10 FAM114A1 TLR6 MIR574 KLHL5 KLF3 KLF3-AS1 SIX3 SIX2 SLC3A1 PPM1B GREB1 FLJ33534 LRPPRC ROCK2 LINC01121 WDR35 FAR2P1 NSUN7 ACP1 SLC30A9 DCAF4L1 UBXN4 PHOX2B TMEM33
UCHL1 SHISA3 BEND4 SRD5A2 PGM2 LHCGR STON1 FOXN2 PPP1R21 STPG4 RSAD2 SILC1 CCDC85A PUM2 KLB POLE4 MBOAT2 ADAM17 YWHAQ NIFK-AS1 STRN HEATR5B EFNA5 ATL2 WASH2P
HNMT RHOH KCTD8 LYPD6 RELL1 DPY30 SPAST NLRC4 SLC30A6 YIPF4 PABPC1P2 ARAP2 EPCAM MIR559 TLR1 PREPL SLIT2-IT1 MIR218-1 OCIAD2 TMEM18 LINC01115 ALKAL2 LOC728730 GALM CMPK2
SH3RF3 LYPD1 MAP4K3 UGDH-AS1 SMIM14 ZEB2-AS1 FBXO11 MSH6 RMDN2 PRPF40A ZEB2 ABCG8 SOCS5 NIPAL1 EML4 PACRGL LOC100507334 EDAR SLC10A4 SH3YL1 FRYL GUF1 YIPF7 TPO COMMD8
RNF144A PROKR1 LINC01122 NWD2 UBE2K ZRANB3 TGS1 BIRC6 N4BP2 FMNL2 SLAIN2 ORC4 ACVR2A PLEKHH2 OCIAD1 PLXNC1 NFXL1 C21orf58 CNGA1 MIR548AD KCNJ3 XDH ELOVL6 GNPDA2 MIR4275
LINC01097 LINC01096 NKX3-2 MIR5091 SMIM20 NOL10 LOC100287010 CAPN14 ATP10D C1QTNF7 CPEB2 LOC100505912 TEX41 FLJ36777 GRPEL1 TADA2B LOC100129931 CFAP184 MIR4454 MRFAP1L1 BLOC1S4 LOC93622 S100P MRFAP1 KIAA0232
GABRA4 KCNK12 HPCAL1 DHCR24 USP17L30 USP17L21 USP17L28 USP17L22 USP17L20 USP17L5 USP17L29 USP17L26 USP17L27 USP17L24 USP17L25 USP17L19 USP17L17 USP17L15 USP17L13 USP17L12 USP17L11 USP17L10 USP17L18 USP17L9P USP17L6P
TTC7A SNAR-H CORIN PGCKA1 SRBD1 APBB2 MIR548I2 MIR572 HS3ST1 LRMDA BOD1L1 SOD3 MIR573 MIR378D1 ANAPC4 SEPSECS SLC34A2 RBPJ JAKMIP1 CLRN2 MED28 LAP3 LINC01085 CD38 ZBED11
CC2D2A CPEB2-DT GABRG1 MIR4798 CACNB4 DHX15 TAPT1 FGFBP2 FGFBP1 TAPT1-AS1 DCAF16 FSHR CYP4F30P MAN2B2 WFS1 PI4K2B SEPSECS-DT FAM110C LOC650293 HMX1 GLI2 TBC1D14 GABRA2 MIR100 MIRLET7A2
ATP8A1 DRD5 MIR3138 ZAR1 ZCCHC4 SEL1L3 HTRA3 TRMT44 TMEM156 LOC285484 QDPR BST1 FBXL5 CCKAR ADGRA3 RBM47 MIR4493 BSX LOC341056 HSPA8 CRTAM CLMP COX7B2 NCAPG MIR4274
NBAS CFC1 CRMP1 ZNF518B FAM184B LINC00298 R3HDM1 WDR1 TBC1D19 STIM2 ACOX3 GBA3 GABRA3 KCNIP4-IT1 HSP90AB2P OR8D4 OR6X1 OR4D5 OR6T1 JHY OR10S1 VWA5A MSH2 OR8G2P TMEM225
TBC1D1 BLID MIR125B1 OR6M1 EPAS1 MYT1L QTMAN TXK RAB28 LOC100133461 TRIM29 OAF TLCD5 LGI2 ADD2 GABRB3 LOC649133 OR10G4 OR10G9 MZT2B PCDH7 NPHP1 LRFN2 ZNF202 OR8B2
OR8B3 OR8B8 OR8D2 OR8G5 OR8G1 OR8B4 OR8D1 OR10G7 OR10G8 FYRD1 PANX3 SIAE OR8B12 OR8A1 ADRA2C LYAR OTOP1 TMEM128 ZBTB49 TBCEL POU2F3 GABRB1 GPR78 LINC01587 HEPN1
HEPACAM GRXCR1 SPA17 MSX1 SC5D ESAM NRGN VSIG2 AFAP1-AS1 MRPL19 CCDC149 REG1A FRMPD4 PSD2 GALNT14 MIR100HG LOC285768 ROBO4 BCL2L11 PPARGC1A ARHGAP19-SLIT1 ABHD17B CPZ CCDC15 CRIPAK
LOC100129917 TACC3 TMEM129 SLBP FAM53A NICOL1 ASPNAT CYTL1 MSANTD2 ACOXL NECTIN1 RNF212 TMED11P ROBO3 CRIM1 SDC1 SLC75A1 SH3BP2 NSG1 STX18 LOC100130872 SPON2 ATP5ME MYL5 SLC49A3
TMEM218 CLNK PCGF3 MIR943 TECTA AFAP1 SLIT2 PGBP PSAPL1 MXD4 HAUS3 MIR4800 GTF2A1L STON1-GTF2A1L FEZ1 CYP1B1-AS1 LIMCH1 TMEM163 GRAMD1B NOP14-AS1 NOP14 ZNF141 ZNF876P LYPD6B HGFAC
LRPAP1 HTT-AS MYLK4 SH3TC1 UVSSA THY1 C1QTNF5 RNF26 MFRP MAEA USP2-AS1 HBZ NELFA SCARNA22 USP2 LETM1 MCAM TAF1B CTBP1-DT POLN HYLS1 PUS3 PATE4 STT3A ACRV1
PATE1 PATE2 CHEK1 PATE3 ABCA11P GRK4 SKAP1 LCORL RGS12 ADD1 ZNF732 PDE6B CTNNA2 TNIP2 EVC DOK7 MIR3167 KIRREL3-AS3 DPP10 ZNF721 CAMKMT ABCG2 FGFR3 DDX25 RPUSD4
SIRAL1 SRPRA FOXRED1 EI24 LDB2 PIGG PROM1 DTHD1 FAM193A GSEC NSD2 FGFRL1 IDUA SLC26A1 BCYRN1 LOC150776 CDON TIRAP RNF4 ST3GAL4 LRRTM4 GAK STX18-AS1 KIRREL3-AS2 ADAMTS15
MSANTD1 SLC37A2 DCPS ARHGEF12 ZBTB44 ST14 DIAPH2 CFAP99 NFRKB APLP2 TMEM45B PRDM10-DT ASAP2 TUBA3E PRDM10 HTT SENCR KCNJ1 BIN1 EVC2 MIR4435-2HG NEB FLI1 UBASH3B ZFYVE28
KCNJ5-AS1 SPATA19 SNX19 SLIT1 TRPV3 NCK2 ARHGAP32 ADAMTS8 GMDS DEFB131A CPLX1 SORL1 THYN1 ACAD8 JAM3 VPS26B KCNJ5 BARX2 AKNAD1 CAD GPR39 GLB1L3 NCAPD3 MGAT5 IGSF9B
MIR4697 TMEM175 DGKQ ATXN1 REXO2 THSD7B MBD5 ABLIM2 CTBP1 B3GAT1 NXPE4 CFAP418-AS1 TP53AIP1 PRKCE GLB1L2 TEC NXPE1 RBM7 LOC100128239
